# MED18

Organism: Homo sapiens
Source: Enrichr library BioPlex 2017
Set type: proteins that physically interact with the named protein or belong to its complex
Resource: http://bioplex.hms.harvard.edu/

Genes (39):
BIRC5, CCNC, CDK19, CDK8, G6PD, GPN3, MED1, MED10, MED11, MED12, MED12L, MED13, MED13L, MED14, MED15, MED16, MED17, MED19, MED20, MED21, MED22, MED23, MED24, MED25, MED26,
MED27, MED28, MED29, MED30, MED31, MED4, MED6, MED7, MED8, MED9, MTMR3, MTMR4, POLR2A, RPAP2
